# L-AP4

Organism: Homo sapiens
Source: DSigDB
Evidence: PubChem bioassay activity

Targets (1):
- CYP1A2 (cytochrome P450 family 1 subfamily A member 2)
